Organism: Caenorhabditis elegans
Source: Alliance of Genome Resources disease annotations
Evidence codes: IEA electronic annotation

Associated genes (1):
- Y38F2AR.3 (Complex I assembly factor TIMMDC1, mitochondrial): implicated via orthology, IEA based on TIMMDC1 (Hsa)

Disease: nuclear type mitochondrial complex I deficiency 31
A nuclear type mitochondrial complex I deficiency that has material basis in homozygous or compound heterozygous mutation in the TIMMDC1 gene on chromosome 3q13.33.
Identifier: DOID:0112071
Synonyms: MC1DN31; TIMMDC1-RELATED CONDITION
Parent terms: is a autosomal recessive disease; is a nuclear type mitochondrial complex I deficiency
